Organism: Homo sapiens
Source: Orphanet rare diseases and associated genes

Associated genes (1):
- CLN8 (CLN8 transmembrane ER and ERGIC protein): disease-causing germline mutation(s), PMID:21990111

Disease: Northern epilepsy
Identifier: ORPHA:1947
Parent terms: is a Multiple congenital anomalies/dysmorphic syndrome-intellectual disability; is a CLN8 disease; is a Monogenic disease with epilepsy; is a Genetic multiple congenital anomalies/dysmorphic syndrome-intellectual disability
